Organism: Homo sapiens
Source: Harmonizome dataset TargetScan Predicted Nonconserved microRNA Targets
Set type: microRNA
Association: target gene-microRNA associations predicted using nonconserved miRNA seed sequences
Measurement: association by computational motif search

Genes (497):
ACAT1, SPOP, MYH15, DECR1, CSF2RB, SEMA6A, ADGRE3, USP28, COX5A, MCOLN1, SLC4A1AP, TMEM64, DUSP16, PRAMEF8, NAPG, MAPK9, BORA, GTF3C1, BIRC2, POFUT3, EVC2, TMEM236, VN1R1, HAS2, RASL10A,
TRIM66, LTAP1, YPEL4, DRAP1, PDCD6, AEBP2, ADCY1, CCDC144A, RASSF8, DNAAF19, ERC2, RASSF10, P2RX1, SOX4, ZCCHC10, IL7R, EYS, RAB13, LIG3, POLK, HNRNPUL1, SNAP47, RIOK1, CHCT1, TMEM87A,
ENTHD1, UEVLD, THPO, ANGPTL1, RGS7BP, DHX38, SEC11C, CCDC40, GSTM3, CMBL, SAE1, TLX2, LPIN3, TRMT11, AQP11, SPCS3, VSNL1, PJA1, SUSD5, USP14, WDR76, DYNC2H1, AASDHPPT, PRAMEF12, DRC4,
CDADC1, SLC25A24, PERP, POLH, LRIT2, ZP4, TMEM237, SFMBT2, CEACAM6, NOP10, PDHX, HINT2, CHD7, DR1, IL11, ST8SIA3, IMMP2L, MRPS34, FAM3B, DDX3Y, LYRM2, DUSP14, LRP6, EGR1, SLC37A3,
GXYLT2, PTPRR, STARD13, FBXO22, CCDC25, ADORA2A, SLITRK1, ZSCAN22, GPR52, KCNK6, GRAP2, KIF20A, CLTC, PRKRA, BNC2, ASPH, TMEM213, FGD5, UNG, CYBB, SACK1F, BRWD1, USP27X, SOX14, NKAPD1,
TENT5A, PCDH7, ASRGL1, SERINC3, DTNA, CD200, PLD6, PRICKLE2, TXNIP, NFATC1, EIF2AK3, B3GNT5, TSLIG1, SLC16A7, SELL, PHOX2B, GPN1, MTHFD1L, SYT6, GGT7, BPY2B, MYCT1, BPY2C, FTSJ3, SORCS3,
SELENOT, B4GALNT2, PRAMEF19, FOXL2NB, BPY2, ACBD7, CXCR4, CD226, TRERF1, KCNJ5-AS1, SLC35E2A, LOC391003, PAM, FOXA1, CENPL, ERV3-1, GANAB, GABRG2, TMEM156, RASSF4, CCDC9B, PSMC6, ACSM2B, JRKL, ELMOD1,
ZCCHC9, ZNF648, TRAF1, CDC23, IL1RAP, RPL17-C18orf32, TMEM170A, TMCO4, LRIT3, CCP110, UBA2, PHKB, CCNI2, SLC11A2, FAM222B, ATP2B4, TEDDM1, PRSS38, ANKRD33B, ZNF274, GDF6, AUP1, C18orf32, PTP4A1, KLF11,
YIPF4, VASP, SLC17A5, MICAL3, EXOSC9, PLA2G12B, CD8B, RHBDL2, ZNF764, CDK1, FAM217B, CASTOR3P, WDR41, STEAP4, MUC4, PLA2G12A, CYP27A1, FABP4, MRPL22, GALR1, ZNF689, FAN1, ABCB11, ADRA1A, EMP1,
ZBED8L, VCF1, HLTF, MAP1LC3B2, ZNF792, ANO6, COL6A6, LILRB2, DEPP1, RNF20, ATP6V1C1, ACSL4, MAGEB4, ZSWIM3, SNRPB2, ZNF691, DUSP19, SRRD, AFG1L, LSMEM1, ATP10B, OLFM3, SMIM7, TMEM218, ANO5,
EDEM1, TRIM38, HDHD2, ELAPOR2, ADGRL4, ESCO2, TP63, TRIM48, CYP20A1, C1QTNF3, RNLS, PTX3, EPB41L4A, TLR6, PPIL4, PRKCH, NEMP2, ATP11C, FARP1, GAL3ST3, TM9SF4, ACSM2A, MMP16, AHNAK, JPH3,
CNOT1, MS4A6A, GYG2, MPI, TXNRD1, DNMBP, TEX15, IL33R, GDF9, KMT5B, PPM1E, MAML3, GOLM2, IL1B, AKAIN1, ZBTB22, GBP3, AFM, SIRPB1, UFL1, ARHGAP30, DIXDC1, C2orf68, PRELP, TKTL1,
CD300LF, XKR9, RSPO3, FZD1, LRRC57, GOLGA6B, MOB1B, CPXM2, INTS2, IRGQ, CAVIN2, LSAMP, RAMP1, ADCY2, BEAN1, FNDC9, ZNF483, GDPD2, SLITRK4, DNAJB4, PHACTR1, NAA16, GOLGA6A, EVA1C, SHE,
XYLT1, RSRC2, TMEM263, GPR6, H1-0, VWA5A, HLCS, RNFT2, DKK2, TNFRSF10D, CBFA2T3, LIN28A, CHRM2, WNK3, STMN3, CCNA2, MRPL35, GARIN1B, GJC1, SLFN13, GNRHR, CPSF2, GPD1L, TMEM266, CCR2,
PDE4B, SEMA3E, ILDR2, MYF6, ZNF286B, SETBP1, ELMO1, ZNF286A, KCNA3, CAMK2D, GABARAPL2, FSHB, PUDP, MPV17L, NIPAL4, ADGRF5, RGS20, STK16, FRY, UQCC1, TAF5, MRPL19, DNA2, LTBP1, ARHGEF6,
BMP2K, UBLCP1, ARL11, MED29, MAPRE2, PSMB9, VPS13C, DLX6, ZC3HAV1, ATG9A, RD3, IGF2BP2, BTBD16, HTT, CRISP1, CALHM5, MCL1, FRMD1, ZNF180, AHR, FBXW4, KIAA0319, SLC8B1, ST3GAL3, CCER1,
UBASH3B, TTC39B, PRDM8, DHFR2, BPIFC, TRARG1, DEUP1, DNAAF6, PIGM, KCTD1, SLC19A2, SP100, SPOCK3, JPH2, PPP1R3A, KDM4C, RPL36A, RETSAT, TMPRSS15, SKP1, CDC14A, GRPEL2, LOC728392, ZNF396, PTPN3,
VTA1, GPR83, TYW3, GINS3, EPHA5, OPALIN, PROC, PRELID3B, HNRNPA1, GLRB, PAFAH2, FLRT2, TMED7-TICAM2, MPZL2, ZKSCAN2, PRADC1, ELAC1, EPHB1, PGGT1B, CLCA2, RHAG, TICAM2, A1CF, INTS8, CTDSPL,
OSGIN2, STYK1, SLFN5, AMMECR1L, NOX4, SEMG2, HHAT, STXBP5, ATP8A2, DENND4B, LACC1, SGCD, METTL15, MOCS2, FMO5, COL17A1, TRIM13, EMC8, NSMF, BTBD1, SUCLG2, COL14A1, EML5, COX10, CCRL2,
NEUROD1, USP9Y, TMEM108, DMRTA2, SLC36A4, ZDHHC20, TMBIM1, DMD, BBS12, GOLGA6D, WDFY2, PRAME, GPR161, BPGM, GTF2H3, SLC25A27, LCLAT1, GPR65, ZNF506, ENPP3, SORT1, KLHL4

Set: hsa-miR-204
Link: http://www.targetscan.org/cgi-bin/targetscan/vert_70/targetscan.cgi?mirg=hsa-miR-204
